MP_LOWERED_EAR_POSITION
Mus musculus, MSigDB 2026.2.Mm, Mammalian Phenotype Ontology

outer ears are situated below the normal location often giving the perception of protruding from the head

Exact source: MP:0000024

Members (18):
Fgfr1, Pax6, Twist2, Hmx1, Lama5, Tcf15, Ncoa3, Ednra, Prrx1, Tcof1, Bmp5, Foxh1, Twsg1, Htt, Zic3, Tbx1, Ndst1, Hic1
